Organism: Drosophila melanogaster
Source: Gene Ontology annotations
Aspect: biological process
Evidence codes: IBA biological aspect of ancestor; IEA electronic annotation

Genes annotated directly (1):
- Cand1 (Cullin-associated and neddylation-dissociated 1): involved in, IEA; IBA

GO term: SCF complex assembly
The aggregation, arrangement and bonding together of a set of components to form the SKP1-Cullin/Cdc53-F-box protein ubiquitin ligase (SCF) complex.
Identifier: GO:0010265
Parent terms: is a protein-containing complex assembly
